Organism: Homo sapiens
Source: Enrichr library Jensen TISSUES (part 3 of 6)
Set type: genes or proteins expressed in a tissue or cell type
Resource: http://tissues.jensenlab.org/

Genes, continued:
SERPINF2, SPATA31G1, OR4C3, IFNAR2, YLPM1, INO80E, ZNF608, ZNF408, PKN2, OSR1, KCNG1, ARID3B, IDH3G, HSD17B1, IPO8, PCED1B, KNDC1, TMED6, BSCL2, PNMT, EMC9, SERPINE2, SCARA3, BIRC8, MAP3K13,
CLPX, NTRK1, MS4A6A, SNX15, FAM47A, SLC27A6, PIBF1, MAP3K1, IFT20, YWHAH, SMIM11, PER1, TSHR, PACC1, VPS45, ZNF407, COL8A2, COLEC11, ALDH1B1, ANKRD23, SLC7A10, SPRY1, MRS2, PRM2, MCTS1,
SMG7, ODAPH, UFM1, ASMTL, GSKIP, LRRN4, ANKK1, ARMC3, ANKRD52, MNAT1, SCNM1, PELI3, C12orf71, FAM47E, DVL3, ARL5B, DISP3, SLITRK6, DNAH5, G3BP2, RXFP2, CFHR3, IPO4, TMEM120B, AP2A1,
DAPL1, MSRB1, BRD7, FGF2, SLC7A1, REXO4, SUSD5, PRPF40B, ST8SIA4, MLLT10, REX1BD, ZNF616, MARCHF6, ENTHD1, COQ4, PNPO, CACNB3, MIER2, AGBL5, NAMPT, PLPP5, AURKC, CKS2, EIF3J, PRCC,
KRT1, WDR7, RIN1, ZNF491, TLCD3B, THRSP, SLC4A5, CLEC4C, SFRP4, CEBPZ, ACAD11, APBB2, MFGE8, NCBP2L, MYF5, ACOX3, DYRK4, MFN1, ZNF426, XYLT2, ZNF547, CDC42, SLC25A38, FAAP24, DCPH1,
KIF9, PTGER1, MIMS1, LRRN3, ATP1B3, SEMA4G, CDK5RAP3, FURIN, IL18BP, GLRB, GTF3C3, ACTB, MINAR2, CRISP2, NPL, TRUB2, CAAP1, FGFR1OP2, KLHDC9, MALRD1, MRI1, FATE1, RWDD1, KRT77, SLC23A3,
B4GALT7, DCAF1, IK, PEX16, GASK1B, ABRAXAS1, KANSL3, CCDC149, CEACAM8, PYGM, NOP2, DBF4B, SLC25A29, ATXN2L, NBL1, CEP89, NFATC3, DHX58, ANP32D, WAC, CALM3, POGLUT3, ACAA1, TEX261, RUSF1,
ENTPD4, ZNF667, LRFN3, FLJ20373, MUC2, ZFYVE9, IL20, SLC16A4, DOP1B, NOL10, LRAT, VWDE, TSEN54, GRTP1, PRAP1, JAK3, SLFN11, ECHDC2, SLAIN2, KMT2D, ULBP2, LIG1, ZNF3, FLNA, FBXL12,
U2AF1, IKZF5, THNSL1, FOXP2, MYO9A, EGFR, H0Y5S2, CEP70, MYO1G, ATPSCKMT, BICD1, RIF1, GNG5, PCGF6, USP39, NPHP1, KRTAP23-1, DHH, SLF1, ISG20L2, ZNF177, SMURF1, RYR2, LILRB4, JSRP1,
IRX2, CDK10, ZNF814, SCLT1, MRPL45, CCT8L2, MT-CO3, HFE, SNAPC2, CAP2, ZMYND8, THSD1, FST, PDHB, CA3, RWDD2A, CIZ1, RPP25L, YK004, GNG12, DGLUCY, CPB1, SF3B2, PCNX4, FAM117A,
MTX1, PLEKHS1, MYCN, SLC27A4, PRSS48, IL10, MARCHF10, PRPF18, VAPA, NFASC, STAT6, GCM2, YG018, PLCD1, ZNF274, ZNF821, RIN2, LPA, PIERCE1, ELAVL3, DNAH12, TMEM204, NMRAL1, SPAG1, SIPA1L2,
H3C2, FNTA, LSM12, TAF1B, MLXIP, TRIQK, SWI5, TMEM160, CSNK1E, GRIA1, BOLA1, RAD17, ALDOA, GREB1, EXOC3L2, GNG2, CAST, ATP5MK, LGI3, ITGA11, FAAP20, PHOX2B, ZCRB1, DDX4, RTL5,
CCS, IL10RA, AGAP1, CCDC174, HASPIN, HRH4, RAB40C, IFTAP, RARB, CHST12, SMC1A, EEF1AKMT3, GFRA2, ACTG2, RNF7, DLX2, LDHAL6B, LUC7L3, HAS3, ZNF555, SDHC, FAHD2B, LTBP1, LMNA, MSH5,
NR1H3, CACNG3, NCDN, ATAD3B, FGB, CCNA2, IPCEF1, TEAD3, MRPS7, FAR1, TMCC2, NAV3, PPP1CB, CNR1, CRIPTO, ACTL7B, ZNF724, FBXO16, FRG1, ROS1, ZNF425, TRIM38, NOP53, DDX51, CHP1,
MEDAG, BMP8B, SPAG6, GRAMD2A, IZUMO1, SHMT1, PDP1, CERK, TMEM68, NPAT, EXOC6B, PCDH8, RBKS, CBL, SMAD1, CST7, MCHR1, DIABLO, ELK1, COL4A5, SLC25A20, CASP9, AFF4, SOCS6, CENPE,
NPIPA1, RALYL, IKZF1, TOB2, TFG, OR13D1, THUMPD3, GNPTAB, TIMM9, HOMER3, PRDM4, UNG, TMEM35A, SNX18, DDX54, NFKBIB, POGK, IAH1, RAE1, TMPRSS11B, PCGF1, C1D, CHST14, GLB1L, MPZ,
ZNF83, ABHD18, CAMK1, ATRN, CIBAR2, ZNF235, MKI67, NADK2, HPS5, CD44, USP19, SPON2, CHRM1, STMN2, CD38, PANK4, CDH13, COMMD1, SP6, ASPHD2, AJM1, SMG5, LINGO1, RNF214, PTPDC1,
CD109, MT-CO1, ST14, ATAD1, CHERP, KIF4B, LRP8, GLIS3, HNRNPD, TRAPPC14, PIP4P2, SYCN, GPRC5C, ZSWIM2, RFPL4A, ZNF707, TAT, GPAA1, TBX15, TRNAU1AP, ITPRID2, OXTR, LIG4, TBC1D2B, TANC1,
NR5A1, P2RY11, MRPL11, NME9, CDKL3, SEC13, SIRT6, PRRC2A, YWHAH-AS1, KIF1B, SLC35H1, KANK2, SLC9A8, DSE, MTF1, MTCP1, TBC1D10A, ADAMTS12, SUFU, DSN1, TMEM168, GOLGA2, NTAQ1, TMEM131, LRRC20,
RNGTT, DKFZP779J2370, FBLN1, KLF11, NT5DC4, RGPD3, UTP23, SLC67A1, CLN8, EED, NOMO2, RBM20, OSGIN2, HCFC2, TRIM32, WDR77, LAMB4, COQ8A, CPD, VSIR, GMIP, PRSS8, DLG2, ADIPOR1, ACOT12,
TRPM6, ADPRHL1, GDF3, WWP1, RPL41, CELA3B, HECTD1, RPUSD3, CABIN1, NUTM2F, NUP37, H2AZ2, AKAP17A, NEBL, NALCN, GNAT2, SMCR8, ABCG8, C1S, SPAG16, MRPL44, FAM229B, C12orf57, SAMD10, RBM5,
SYCP2, LRRC4, ARK2N, IL1RAPL2, NDUFS1, UBE2E1, H2BC18, AMY1A, MRPS31, EBPL, EEA1, NKTR, PSD, MYO5A, IFNAR1, TMCO6, PSMC3, XAF1, DCLK1, MYL7, RHOD, NOP10, SFT2D2, ZNF410, BTBD3,
KCNK5, LKAAEAR1, RNASEL, HIF1A, SH3GL3, CCR6, MAB21L4, GSK3A, SRP9, OTOP3, PYGO1, ARHGEF39, CAPN9, OR4D9, XRCC3, KRT80, SERP1, ERBB2, SLC7A14, PANK2, PRAM1, ZNF485, MRPL28, KSR1, FEV,
HCN3, RNF115, TM9SF3, OGFR, SERPIND1, FBL, TKTL2, TOMM70, METTL24, DOCK4, SELENOT, ZMYM6, VPS35L, PINK1, PSMD7, BHLHE22, C1orf56, STAB2, ZNF708, ARMCX2, EGFL7, KRT74, PTPRD, PTK2, B5MC12,
GPATCH2, ADI1, VPS37B, RGS4, PKP2, TGM6, CYP4V2, DDX42, HP, ACOT7, PIDD1, PABPN1L, LZTR1, CDC20, MAP3K5, C1orf226, GCFC2, SRD5A3, PATZ1, GNPTG, POLR1C, CILK1, SORBS1, TRIM16L, PCSK2,
DCAF5, LRRC73, HNRNPH2, MRGPRX2, CHST1, LTF, ZNF641, RUBCN, FAM170A, OLFM2, ZSCAN20, CDIPT, SCARF2, LOC100288332, CD99L2, SCARB1, ZNF101, CYP4F2, LIN54, SLC4A2, DSC1, TXNDC2, NOD2, MX2, SNX21,
ZNF211, PRIMPOL, ODAD1, GABRA4, COX7B, ARL3, BAG3, DDX3X, KIF1C, GPR149, FBXL13, ZNF569, MRPS18B, NEFH, NSD2, CA4, DDX60L, ARPIN, MAP3K4, RNF38, BCL2L13, IL18R1, SAMD5, PPIP5K1, HEPACAM,
CCDC14, FP15737, PADI2, OR5T2, RNF44, SIRT2, HTR7, CLASP1, ORC3, PIK3R2, PPARG, CYCS, SNTN, ZSCAN2, TMEM41A, ANP32E, ODF2, ELOC, MFSD12, PLXNC1, ETF1, CCDC83, RUNDC3A, BAIAP3, SAR1B,
TENT2, WLS, RPS29, DOCK11, PCBD2, TMEM184B, KLHL15, RPS6KB1, STK10, CCND2, SPRR2D, C1QTNF7, GASK1A, C3orf62, LVRN, CASP8, PRICKLE4, USP24, TREM1, PLAAT2, TDP2, INSL3, LSM11, RABGGTA, YRDC,
GAS1, SCAI, CTAGE4, MORC2, UBXN6, BAIAP2L2, TMEM9B, GLMN, APOBEC3D, ENSA, CD274, PDXDC1, TCTN3, ZG16B, DCAF11, ZNF24, GPR34, RASL12, FOLR1, MMP8, MSN, C1QTNF12, EFCAB14, LCE5A, CCN1,
LAMA1, SPG11, BARHL2, MAGEA9, ALPP, KCND3, TCEAL6, TIMM10B, SKI, WDR53, RPE, TTBK2, HPSE2, CRTAC1, FAM135A, RTN4, ABCB4, SOSTDC1, SAT1, LPAR1, HK3, FMO4, CDV3, AURKAIP1, MMD,
IGSF11, RAPGEF2, MASP2, OR2A4, IL33R, FOXN2, RFX3, SPINT3, LYPLA1, SH3RF1, H2BC1, ANO4, ALG10, SETD4, SPATA2, ADAMTSL1, TLR5, NOC2L, B4GALT2, ZNF571, RTL8A, TEX35, SELENOW, CATIP, CHRNA1,
CNOT10, SVOPL, PLSCR4, WDR70, ERGIC3, SNRPC, MAGI3, MAF, RPS7, ADAM33, AGTPBP1, ZZZ3, SLC25A16, PRRG1, ABCE1, MTMR4, TRPC4, MYBL1, ARNT2, ERI1, ARHGAP35, SHOX2, DOCK1, CENPV, PIGC,
NT5M, TNFAIP6, UNC13C, STARD7, ZNF879, DGKZ, OR13G1, PDCL, FUT1, OR2D3, TCOF1, YIPF4, EDEM2, CD27, NAPA, GCN1, GULP1, ATP5MC3, NPPC, ELOVL6, LPXN, OLFML2B, GPR63, OR10S1, CARD6,
RETREG2, SNCA, CDC34, TRAF4, WSB1, ZBTB7A, SFMBT2, F2, LAMC3, GCNT3, RRM1, RPS18, TPH1, ZNF256, CDC37L1, LEMD1, CGREF1, KDM4B, MRPS23, EDAR, GATB, METTL25B, PQBP1, MSX2, ZNF268,
BCKDHB, HILPDA, SYT2, MYL4, SETD5, ZRANB3, LACC1, LCE1D, C1QTNF6, HHIP, TMEM39A, AP1G1, ATP6V0C, NUSAP1, MROH7, TATDN3, EDC3, CIB1, CIMAP2, CPNE8, TUBA1A, CPA3, CPNE4, PPARD, CCDC137,
NLGN2, NMT1, NEK6, A2BGT6, COG2, HPCA, FAM111A, FSAF1, TKTL1, PLGRKT, SRC, MRPS30, CLEC4F, GABRP, CYB5R2, CDKL1, PRICKLE2, SORBS3, TUT1, CES1, TTF1, LYL1, PDLIM1, MTERF3, SCP2D1,
SSX2IP, PARP9, HS3ST6, NDRG3, SAE1, ROGDI, MED18, CEP20, LRMDA, ZBED5, MAP1B, BRAF, STX16, DCD, PTCHD1, ALKBH4, CENPO, SAC3D1, PGRMC1, PPP1R1A, FOLR3, TUBA4A, NIPAL3, CIMIP2A, MBNL2,
ADH6, STK25, HGF, DNAJC30, TMEM151A, EZHIP, MPHOSPH9, ATAD3C, RINL, CBX7, TXNDC9, GAREM1, TNS3, SSH2, MUTYH, GPLD1, VPS4B, RPL22, RPIA, SEM1, FABP4, FOXO3, ENDOG, DNAJC10, SPATA22,
SIPA1, OR7E24, SORD, RIT1, PLEKHJ1, GPR179, SYT5, SS18L2, UPRT, EMC8, TESK2, CHRM3, ANKRD50, PHOSPHO2, FKBP9, ATXN10, BMX, LRRC8D, TCP10L2, PRAMEF7, GMPPA, UBL4A, ILF3, SPTB, CSKMT,
BARD1, PALM, SH2D5, ABHD1, RLIM, LDHAL6A, CXCL14, PLP2, AK1, NFKBIL1, CASP16P, ZSWIM3, MAGEB17, SERF2, CAMK4, FCGR3A, CP, G6PC1, TADA3, DHCR7, USP42, NELFA, SMYD2, APLF, HSD17B8,
FAM171A1, TRIP12, SP140L, FAHD1, TJP1, KRT222, MYCL, PIP4K2C, JAKMIP3, WNT6, SLC32A1, CD22, CIBAR1, GDPD5, CPEB1, OR2K2, SSR1, CHST7, CENPF, DOCK3, IRX6, SALL1, NRSN1, MTUS2, CSF1,
TSSC4, TRIM14, HINT1, THY1, RAB3GAP2, MCF2L2, SV2A, NUGGC, RUNDC1, ARRDC4, GP6, NMD3, PPP1R12C, ZSWIM5, TLE3, RHOXF2B, PRMT8, DUSP6, BCAP29, COL14A1, BAHD1, PRR11, SLC29A1, GJA9, CISD3,
ASIC1, BEX3, C10orf71, MPV17L, YWHAZ, CALR, PNLIPRP1, NPAP1, NHLRC3, RBM33, ATM, ECHDC1, CENPU, ITFG1, C22orf46P, RNPEP, TAF3, RP1-241P17, TAF9B, ZBTB39, KIF13B, SLC25A41, GRB2, LGI4, TBCEL,
VEZF1, ZKSCAN4, POLG, VKORC1, ZFP3, FAIM2, CLTRN, PPP1R14A, DEFA1B, TMEM25, PXDN, POTEC, USH2A, ISLR2, HSFX1, ZNF280B, TXLNG, GSDME, SPRR4, TMEM164, SF3A2, XKR3, MIB1, SLC19A2, ACIN1,
NR3C1, G5E9X9, VWC2, MFAP3, MYMK, TRIM13, REPS2, HGFAC, A4GALT, ANKRD13D, CHSY1, RBM45, SLC8A3, CIC, LGR4, ATL1, RMND5B, KRT25, SNRPB2, FSIP2, ZNF607, ZNF44, SFR1, CXCL2, CILP2,
ARHGAP25, OSTM1, DNAJB6, ARHGEF4, PPL, SLC61A1, COXFA4L3, FANK1, NDUFA1, SRSF10, SF1, PHF6, LILRB5, LRRC34, OR52H1, STAT5A, SERPINE1, LMLN, C1orf162, SYT11, NAV2, PIP4P1, ITGA4, NSMCE4A, SRRM4,
WIPF3, NOL11, RIPK4, ZNF287, ANKRD13A, GDI2, ZNF175, ANXA8, UPF3A, PLEKHH3, LRRC8B, ARF4, TMEM223, FBLN5, MEN1, CHN1, CMTM1, ABT1, PCDHB14, CACNG1, ABHD5, APC, BLOC1S6, RASL11A, RGS7,
MAGEB2, ACACB, SPRYD7, FPGS, C4B, ATP6V1F, WDSUB1, ATP6AP1L, RRP15, C12orf43, BLTP3B, ADRA2B, SLC1A2, GALC, NTF3, STXBP5L, EHBP1, MRAS, ATP1B1, EIF5A, VMP1, FBXL8, PCK1, REV3L, MEIOC,
OGFOD3, ELAPOR1, ADCY10, CDKL2, FSCN2, DSTYK, CDC50B, A8MW02, DNASE1L1, ALG12, DDX60, RPUSD2, ADRA1D, TYW5, SGCA, CTSW, DAB2IP, CTNNA2, OR2B11, PEX3, GPR3, TFAM, ASL, HJURP, RAG2,
ACMSD, ORC5, ARMH4, MOV10, CABP7, NPR3, DNAJC24, ARHGAP20, DDX19A, LIN9, EIF1B, TIMM17A, LOC389199, BCAT2, CKLF, CDC25A, ADPGK, VHL, TPH2, GAS2L3, UGT2B4, XPA, NCF1, CTAG1A, DCDC2,
N4BP2L1, TNFRSF11B, TMEM64, VPS8, LHPP, GRM6, STXBP3, BCORL1, DTX3L, ARMC12, NIPBL, GAB2, UBR2, POMT1, TDRD12, TNIP2, C17orf100, SLC45A1, MPP1, E2F4, CYB5D1, MSH4, FSTL1, VTI1A, MLLT1,
AL592170, TUSC1, CABP1, ZNF324, ZNF134, KCNH5, CHDH, ZNF304, ZDBF2, METTL2A, DYNC2LI1, TMEM53, NSMCE1, LINS1, NAT1, NHSL1, RPUSD1, C1orf174, SLC2A8, KATNIP, TBC1D7, EPDR1, PRKCD, ISG15, NRAS,
IBTK, CNOT11, PIK3AP1, TEAD4, MSRA, SCX, TGIF2LY, ALKBH7, RRS1, TMBIM4, ARHGAP44, TP53BP2, ACADVL, ISM2, KLHL30, RBP7, ART1, PAPLN, IFI44L, OR6B1, SARDH, CCSAP, ZWILCH, PDE12, ZNF37A,
TMPO, HDAC5, CD164, H2BW2, TBL1X, ZWINT, ABI2, CDC20B, PVR, ZNF449, TPTE2, GRIK2, USP17L20, GLIPR1L1, ACBD6, MPEG1, ZKSCAN7, ZNF766, ZNF558, MAN2B2, RBPJ, KRABD3, HEXB, COL4A2, POLR2H,
QPRT, SLC25A22, SEC24C, KCNIP4, ZNF692, TMEM165, GALNT14, KM-PA-2, ANKLE1, STPG1, TATDN1, CNKSR1, ZBTB7B, PGAP6, YWHAB, RALGPS1, ZNF621, SLC16A6, SOCS4, SCAMP2, CARTPT, SDR42E2, DNAJC11, NAA25, BBC3,
SCIN, SLC18B1, TMEM52B, ALB, AGK, NOP16, SMARCD3, FSD2, ADAM20, CA5B, NR6A1, NPM3, PTER, H2BC15, ZNF536, PANX2, UBL5, ZNF133, FBXO8, ABAT, ARPC4, VARS2, PMM1, SCGB1D2, NALF2,
MAP1LC3C, LHCGR, STAM2, C19orf53, ZNF496, VPS54, RBMS2, THNSL2, TSEN2, CHST3, SPACA4, LOC101060360, CIMAP1B, BLTP1, ITM2A, HIP1R, RBM17, CIMIP4, RAD54L, ZNF132, RBBP4, AHDC1, APPL2, SPNS2, TRAF1,
SLC33A1, NXF1, CACNA1G, PLPP3, TRIM36, MLH1, ZNF497, SFXN2, PPIL3, TYW1, BTN3A1, STIM1, FAXDC2, TTR, CTPS1, ZSCAN23, TGFBRAP1, ZNF581, TBC1D3C, NAF1, TENM4, HTN1, POM121C, CLDN12, CRLS1,
TDRD10, CCDC92, STOML2, CPXM1, ANKS1A, CSTA, ANO3, C4orf33, MAN1A2, ADRM1, DSCAML1, MTCL3, AL354898, CDKN2B, ZNF830, NKAIN4, COPZ2, STAM, SIN3B, MRPL43, ANKRD11, PHLDA2, ARMC1, OR10G3, GJA10,
GOLT1B, PHGDH, ELP4, LYSMD2, TTLL9, CCNY, NKIRAS2, PLK1, HRH3, KCNS3, HEATR3, GTF3C5, CRYL1, CEP170, BTBD16, ETV6, KDSR, RPL29, SH2B2, PABIR1, PBXIP1, STBD1, ATL2, PIWIL2, MTCL1,
CCDC87, USP10, SAA4, SACK1D, RBMS1, MPV17L2, BTBD7, KIF1A, G2E3, HSF1, LOXL3, NDUFA6, ARHGEF37, CACHD1, TDRD1, GCDH, PFDN4, HBP1, WDR90, H4C9, BTBD17, PILRB, SPMIP3, AMPH, HIPK2,
GCC2, GUCY2C, DUSP5, SLC25A46, CD59, PTH1R, ZNF135, RAB34, ALYREF, RBM12B, GGPS1, H2BC10, GALNT2, USE1, CYRIB, SQSTM1, TMEM33, IGDCC3, SKIL, UGGT1, ADAT1, MTA2, NDUFS4, RBM47, DMWD,
REN, AP2S1, ZNF689, CAPN1, TCF25, FLOT1, MACROD1, NXPH3, GAREM2, CNTN2, RCOR1, ACOT11, BAIAP2L1, SMPDL3A, CTSD, IL3RA, ENOSF1, SHBG, KCNC1, ABCG2, SHC1, DRC11, TSLIG1, SCAF8, STAP2,
KCNA7, UGDH, CEP120, XPO1, LST1, CCL7, AKAP8, BMP2K, FBXL6, SLC8A1, LCMT2, GDAP2, TCTN1, AKNA, ABCA5, MRPL1, C22orf15, PKDREJ, TCHP, SLC25A6, DCX, CRNKL1, TLR1, TMEM47, NFRKB,
TRIM23, PDCL3, FLAD1, PSD4, SPOP, DOLPP1, CYP26B1, SLC7A11, AGAP2, KDM5A, AKAP10, ZNF501, VAT1L, UBE2H, ADGRA3, CC2D1A, SUPT6H, URGCP, VPS26A, SLC38A12, CALY, HES1, RTL4, PALS1, AMMECR1L,
SULT1A2, CLIP1, CYTL1, RHBDL1, TMEM121B, TREM2, AIDA, C6orf118, MYF6, GCSH, ING2, SNX17, PSMA5, GGT6, SLC13A3, LRRC9, COASY, TRPM1, TXNRD3, SPART, IMPA1, SNX7, PPP1R3A, PACSIN1, DEDD,
SPANXD, DCBLD1, PRPH, PLS1, CD99, TCTN2, PPP2R2C, FEZ2, SUN2, RNF34, POLR2J, SPRR2B, MBTPS1, CST8, RNF181, HMGN4, ZNF695, MARS1, EGR2, NT5DC1, USP18, LRPAP1, FCGR1A, RNF144B, NABP2,
EZR, NRIP1, RBMS3, KCNK6, USP22, ACTG1, GPC6, SERPING1, MGMT, AHSA2P, TMEM212, ZDHHC9, UBE2T, CAMSAP3, TXN, MRPL23, TGFB1I1, ABHD17C, ZNF688, A2M, CCT5, CPA1, KANSL1L, GSTZ1, CDK5RAP1,
KRT81, MRGPRX1, TCEA2, STAB1, SOX8, ZFAND4, DCAF15, SIRAL2, BROX, CLCF1, CDKN2AIP, RASA4, PDE1A, TFIP11, MRPL14, KLHDC8B, KLKB1, AKT1S1, TMEM14B, SULT1E1, TNFSF18, NLGN1, MCCC2, SCRN1, DENND4A,
DENND2A, USP2, SUSD6, DCDC1, PPP4R1, XPO5, NFATC2IP, NFKBIE, RPS10, TBK1, KDM4C, ALDH8A1, NOMO3, MBD3L4, ZIC4, ADAM30, SLX1B, MALSU1, H1-10, HIP1, UPB1, NRM, ZNF208, DHODH, NFE2L3,
KCTD17, LDAH, CLVS2, KNL1, TAGAP, KLK13, LRRC36, LAMA5, MED1, TBC1D5, CNOT6, ABCG4, SNCG, SRGAP2, CNOT12, CCDC175, BLVRA, IRF1, PDSS1, ZFYVE16, GPR135, DHRS3, COG5, FBXL4, LZTS1,
TRIM8, SLC2A14, GPN2, NLGN4X, FRG2B, ANXA10, EXOC2, ABCA6, SECTM1, NAAA, EPHA4, GOLGA6A, PCOTH, OCIAD2, TMEM123, Q86VG7, ASB18, RAB4A, TMEM43, NIPAL4, DAPK1, DCC, CTRB1, IFI6, FAP,
KARS1, SCG5, NTS, KBTBD4, RRP8, FNDC7, GALNT1, AKR1C3, HTR2B, AP3B1, Q8WZ27, NDFIP1, AHCYL1, TEX22, TRIM51, AKAP6, ANAPC15, GALNT8, HDAC11, SELENON, GCK, KALRN, TNFRSF10A, TIMM10, SYT1,
USP6, TMEM208, SPTLC1, SOCS2, RORB, NGRN, DNAJC15, LOXHD1, CD9, MARCHF2, PRKRA, DLG4, ZNF19, MINDY1, OR8U1, SMC2, PRKG1, MPHOSPH10, F12, JAK1, NSRP1, FARP2, TIMM21, CCDC57, ARHGEF17,
ENC1, SYCE1, TEX47, GPR173, ADHFE1, TOX2, IQSEC1, IL13RA2, GSTM3, PGA3, RPL26, CEPT1, RENBP, C10orf88, NAXD, B3GAT2, NARS2, CD1E, ZNF462, CHMP2A, RPL12, ERI3, MNMIP1, DUSP10, ACAD10,
SNORC, GPX2, SMCO3, RSAD1, TIGD5, DNAH10, ABCB10, HEATR5A, FOXN3, H4C15, CCAR2, C4A, HCLS1, FAM222B, CELF3, CEP192, SDK1, RPUSD4, CHRNB3, TOGARAM1, KMT2C, FIS1, SETBP1, CATSPERT, UBE2E3,
ZFYVE21, ZFP30, OGN, GAGE2D, SPHK2, ALDH3A2, FUNDC2, PPP1R3F, TNRC6A, ANGPT2, ST13, USP17L2, KRABD1, RACK1, DHRS9, ZCWPW2, GPHRB, ZNF77, CCL21, TIGD7, CEP97, H2AC18, ENPP4, GNB1, GTF3C6,
VPS29, TAF7L, SRP19, MT-ND5, TMEM167A, HAUS8, CLDN15, MIER1, IBA57-DT, GAGE12G, IDS, SLFN5, IRAK1BP1, TBX1, GDPD1, ACBD3, A4D104, RIMS3, TRIM43, KMT2E, DIDO1, IFT70B, NHEJ1, TBC1D8, IL23A,
SPTA1, GLRX3, EDF1, SH2B3, FRMD8, ZNF34, DCAF4L2, CPSF7, HLA-DMA, RHOBTB3, FOCAD, AHCTF1, RNMT, COL21A1, MYO1C, UBR7, ACTL7A, GCHFR, NIT1, EIF3C, HRC, IZUMO2, HELQ, TM9SF2, SSX4,
GBP6, INCA1, PCDH1, ZNF417, NPPB, SRRM5, DNAH11, INE1, GABRD, IL18, LRRC17, NDUFAF6, PTPRU, PIP5K1A, LRTM1, CXCL12, HOXA1, AEN, GLIPR1, PYGL, RGS11, PACRG, RPS6, LENEP, AGXT,
CNTROB, SLC22A24, AP1S1, SLC12A8, AKR1B10, LDAF1, SMC1B, TBL3, SLC29A3, DAPK2, ZNF687, SLC26A11, TIPRL, AZGP1, ARMCX5, GPCPD1, FOXP4, ASB4, RAB8B, CSTF2T, DEFB123, SPRED2, VPS35, MTRFR, PPT1,
LRRC66, TRMT13, NEGR1, KRTAP4-7, CD79B, ACTN4, ANKRD13C-DT, SMTNL1, C2orf78, PLEKHG3, LRRC58, ATXN1, CREB5, MTARC1, RSPH3, TAX1BP1, SLC8B1, KLHDC8A, CS, PRKCZ, PRMT2, LCE3D, MZB1, TIAM2, ARHGAP29,
CFAP46, ABCF2, MAP3K9, ZFP64, CNDP1, GGT5, ELOVL1, IL6R, TMEM167B, LINC01558, EPB41, NEK8, BAIAP2, ARL6IP1, GJC1, CLDND2, NSD3, IRF2BP1, MAST3, CMAS, CTNNA1, FCGR2B, HDAC3, COL24A1, PPM1K,
GRHPR, LINC01465, GCA, SOWAHC, TIA1, CDK5, APOO, SNX8, VPS39, SNX5, ZSCAN21, NPVF, RMDN1, ARHGAP10, SMAD6, NCOA4, DDX18, CTNNB1, PPIH, RNF114, DDRGK1, AMN1, PABPC4, DRP2, B1H0U8,
GALM, KRTAP2-2, DPYSL2, GLCE, HOXA7, UBE3C, DIO2, SH2D2A, PCNT, FANCF, SYDE2, GPATCH11, FAM27C, TRAPPC1, P2RX7, UBTD2, ARHGAP31, TMEM126A, ANKEF1, PRXL2C, H2BC14, FAM170B, COPG2, C1orf54, NDFIP2,
OVOL1, CIDEC, CCDC73, ZBTB3, ETFB, HTN3, OR13C3, GPT, BEGAIN, PSMD2, TTC8, HMMR, ZNF33A, CDH2, CIMAP1D, DPH7, INO80, TRIP6, SPAG9, CORO6, ASAH2B, HINT2, NKX6-3, MOB3A, SLC47A2,
DCTN3, OSCP1, FLYWCH1, MNS1, WDR5, PDE4C, SPTBN4, BCL7C, SLC27A3, CD70, HLA-DQB2, MAP3K12, TCEA1, SERPINI1, PROK2, SOS1, PTPN23, CDHR1, PRRX1, XRCC1, TXNDC16, PTPRN2, PTGES2, C8orf44, TOB1,
TRIT1, OTOR, SNX4, SCYL2, ENO3, GARIN1B, TET3, GTF2IRD1, PROM2, ASAH1, SEC14L4, DCAF6, AKR7A2, FANCB, KDM7A, TTLL7, ZNF813, METTL22, PHF20L1, ANKRD39, CELF1, CCDC25, ZNF17, NUAK2, ARAP2,
TMEM121, SERAC1, ITPKA, CDK6, CYREN, MCF2, KCTD19, SENP8, MYO18A, CAMTA2, HEG1, SUCLG2, TRIAP1, TAGLN2, ZC2HC1A, UBE2E2, U2AF2, EPS8, PGGT1B, PRKCE, ZKSCAN3, THAP4, DIO3, SRPX2, PATL1,
SDF2, CCDC180, BAHCC1, RGN, FGD3, ADAMTS16, CMYA5, USPL1, RUMY3, MROH2B, GALE, KIAA2013, DAP, CZIB, TMEM106B, TPST2, TOGARAM2, PAN2, SP2, GNL2, ILK, PER3, DLL4, PLD2, L1CAM,
POFUT2, PON2, THBS2, PIK3C3, SFMBT1, E9PAM4, CFAP97D1, DDIT3, VWA5A, CYP2U1, H2AC11, CATSPERE, EFCC1, GRIA4, RBM42, ZCCHC9, LOC100996378, RNF20, BMP2, AP3B2, MT-ND6, DYNLT5, TMSB10, PYHIN1, ZNF100,
PANK1, NDUFC2, KRABD5, MYB, EVI2B, ADAMTS6, AAR2, CYP4F11, IL2RG, NDUFA11, PRPS1L1, DROSHA, FRMD5, PGLS, ADAM28, PWWP2B, LRRC8C, WNT2B, IGHV3OR16-10, ZNF510, MAPK8IP1, ACE2, AP5Z1, HEY2, TLDC2,
CADM4, MBOAT4, UGP2, ANKRD9, PF4V1, CTPS2, LRP5L, PAPOLA, NUDCD1, VBP1, BMP4, TIGD2, ZNF596, ZNF333, SLC66A2, NPIPB7, BMAL2, TAOK3, CIAPIN1, DYNC1LI2, MED9, GCH1, XPNPEP3, APOC2, H3C1,
COX19, NUTM1, RAB35, SOX4, BICDL2, PCBP1, POLA1, ACER3, PACSIN2, AFG1L, DIPK2A, PSMG1, DUSP18, LUC7L, SUMF1, FABP3, CDC42BPG, PLA1A, SDCCAG8, TPD52L2, PRPF3, ZNF92, BEX2, FIBCD1, DPH3,
LIPG, KRT85, CHAC1, PHTF1, GTF2A1L, CRYAB, ECI2, BHLHE41, ADGRG2, LUZP2, SAMD9, MED8, IFIT1B, SLC16A3, SLC35D1, MYH7, ITGB4, DCAF8, CCDC97, INO80D, ATP5F1B, LGALS9B, MIOS, MRPL41, ACTRT3,
BAG2, RAP2C, RECK, DGKE, ITPR2, SIGLEC11, ZNF506, DNAJB7, NUTF2, TERF2, TICAM2, ATRIP, ARB2A, SDSL, F8A1, F3, MYBPC3, CELF2, TNFSF9, AIRE, RGS14, PLCXD3, MBNL3, RAD54L2, GSTA1,
MCM2, LMNB2, ELOA2, DIPK1B, SLC6A1, GPATCH4, GTF2F1, ERGIC2, AGPAT1, DHRS12, BEAN1, ZNF620, DDR1, TMEM170B, TPM2, AKIRIN2, HACL2, DHAS1, PDZRN4, PDE1B, TAL1, MAGEE1, TOMM40L, CDC42EP1, TMEM205,
SNX32, BTK, PAQR7, GNG4, KCTD6, RALB, EFCAB10, QPCTL, DLX1, FBRSL1, SEPHS1, USP53, NEIL2, WNK4, PCNA, TLR6, NEK2, ZNF780A, DGAT1, ECHS1, PLIN1, RASD1, BCL2L1, DHRS7, PABIR3,
EIF6, DOK6, SCRN3, BUD13, DHX57, MYLK2, CAPG, SETD2, ZSWIM6, E7EPV4, CD46, TMC2, TP53, PSTPIP2, DHRS7C, MOB4, FOXD4L6, XIAP, ZNF182, RGS17, SEL1L3, C1R, LILRA5, FBXO21, TSN,
VEGFB, SELENOO, CBLN3, ZNF577, ADCY5, C1orf122, TGIF2LX, SLC25A19, M6PR, C5, CLPTM1L, TIMP1, RAB25, NME1-NME2, RNF32, NSMF, ACSM1, PHB2, ARHGEF18, SMO, UBQLN4, SYCP2L, CTTNBP2, TOMM22, MRPL37,
TRABD2A, DAND5, TMEM220, GPR4, SBF2, MTA3, TYROBP, H1-2, SYK, TMEM163, TGFBR3, LNX2, NARS1, GPR27, FCAR, DNAH9, UPK1B, GBP4, CYB5R3, TNFSF12, GATA3, SUSD1, WDR11, HBE1, YEATS4,
CIITA, CLN3, PSMD6, FRMPD4, PSMD8, NEURL2, POLB, CNIH4, SNRPG, HSPA8, TMEM126B, BBX, MED29, RPS12, GFAP, BBS10, MT-ND4L, ARMCX6, SPATA20, SOX30, ARHGEF35, ZFP82, NAPEPLD, UNKL, TCEANC2,
GGT2P, POLL, SLC50A1, H2AC12, AKAP7, FAM161A, TAF6L, H2BC17, RAB39B, SLC44A5, HSPB8, EVPL, CFTR, PXMP4, FAM24B, STT3A, RPS13, ANKRD2, EPCIP, BAZ2B, SH3GLB2, TBX3, OXR1, QARS, PLXND1,
USP35, CLUH, LINC02903, POU2F2, SPICE1, UTS2, ADAM7, CHRNB1, CCZ1B, PIK3C2G, ENY2, NXT1, ALS2CL, FANCI, CD14, CFAP418, ASNS, EIF3H, TUBGCP5, ELF1, WRN, SMTNL2, CSPP1, NSG1, SRSF6,
SPMIP8, FGA, CHGA, ZNF736, SLC27A1, ZNF430, GREM1, TMTC4, SNRPN, MYO19, NUDT17, RGS20, PRKAB2, ACSM4, MYH2, BRMS1L, BORCS5, NCOA5, DEPDC1B, PACS1, CMKLR1, RPL5, TUBB4A, ARL8A, HERPUD2,
FBXO46, WFDC2, IL6, ZNF493, GPR82, FBXL7, CNNM2, TIGD1, ADCY1, VMAC, GAS7, JPH1, CRP, E7EN36, IRF6, IFI44, PSMD1, MMS22L, EIF4A2, CYC1, PLCB2, PPP2R3C, SNHG16, TRIB3, MPPE1,
ZDHHC14, L3MBTL4, CWC25, PPP1CA, PEX7, NET1, COXFA4L2, CD53, POLD4, RNF4, LYLDT1, CRACD, COX16, PLEKHA2, VCL, DCXR, RNF167, SLC6A16, ZXDB, B4GALT1, IGFBP5, SCGB2A1, PP13004, SAMD11, BRD2

Gene set: Ovary
